# PMC8477010-Table 7.XLSX-C5 CC - Down-Unnamed 18

Organism: Homo sapiens
Source: Enrichr library Rummagene signatures
Set type: gene sets mined from supplementary tables of open-access papers
Resource: https://rummagene.com/

Labelled down (403):
A2M, ABI3BP, ACAN, ACHE, ADAM11, ADAM19, ADAMTS1, ADAMTS10, ADAMTS12, ADAMTS13, ADAMTS15, ADAMTS2, ADAMTS20, ADAMTS3, ADAMTS4, ADAMTS5, ADAMTS8, ADAMTS9, ADAMTSL2, ADAMTSL4, ADAMTSL5, AEBP1, AGRN, AGT, ALPL,
ANG, ANGPTL2, ANGPTL6, ANXA1, ANXA11, ANXA2, ANXA2P2, ANXA4, ANXA5, ANXA6, ANXA7, APLP1, APOA1, APOE, ASPN, BCAM, BCAN, BGN, BMP7, C1QA, C1QB, C1QC, CALR, CASK, CBLN1,
CBLN4, CCBE1, CCDC80, CD151, CD180, CD248, CDH13, CDH2, CDON, CFP, CHAD, CHADL, CHI3L1, CLEC14A, CLEC3B, CLU, COCH, COL10A1, COL11A1, COL11A2, COL12A1, COL13A1, COL14A1, COL15A1, COL16A1,
COL17A1, COL18A1, COL19A1, COL1A1, COL1A2, COL20A1, COL22A1, COL23A1, COL24A1, COL25A1, COL26A1, COL27A1, COL28A1, COL2A1, COL3A1, COL4A1, COL4A2, COL4A3, COL4A4, COL4A5, COL4A6, COL5A1, COL5A2, COL5A3, COL6A1,
COL6A2, COL6A3, COL6A5, COL6A6, COL7A1, COL8A1, COL8A2, COL9A1, COL9A2, COL9A3, COLEC12, COLQ, COMP, CRELD1, CRISPLD2, CSPG4, CSTB, CTHRC1, CTSB, CTSC, CTSD, CTSF, CTSH, CTSS, CTSZ,
CXCL12, DAG1, DCN, DGCR6, DGCR6L, DLG1, DMP1, DST, ECM1, ECM2, EDIL3, EFEMP1, EFEMP2, EFNA5, EGFL6, EGFL7, EGFLAM, ELFN1, ELFN2, ELN, EMID1, EMILIN1, EMILIN2, ENTPD2, ERBIN,
F12, F13A1, F3, FBLN1, FBLN2, FBLN5, FBN1, FBN2, FGF1, FGF10, FGF9, FGFBP3, FGFR2, FGL2, FLRT1, FLRT2, FLRT3, FMOD, FN1, FRAS1, FREM1, FREM2, FREM3, GDF10, GFOD2,
GLG1, GP1BA, GPC1, GPC2, GPC3, GPC4, GPC5, GPC6, GPLD1, GREM1, HAPLN1, HAPLN2, HAPLN3, HAPLN4, HDGF, HMCN1, HMCN2, HNRNPM, HPSE, HSD17B12, HSP90B1, HSP90B2P, HSPG2, HTRA1, ICAM1,
IGFBP7, IMPG1, IMPG2, ITGA6, ITIH2, ITIH5, KAZALD1, KRT1, L1CAM, LAD1, LAMA1, LAMA2, LAMA3, LAMA4, LAMA5, LAMB1, LAMB2, LAMB3, LAMC1, LAMC2, LAMC3, LEFTY2, LGALS1, LGALS3, LGALS3BP,
LGALS4, LINGO1, LINGO2, LINGO3, LINGO4, LMAN1, LOX, LOXL1, LOXL2, LRIG1, LRIG2, LRIG3, LRRC24, LRRC32, LRRC3B, LRRN1, LRRN2, LRRTM1, LRRTM3, LRRTM4, LTBP1, LTBP2, LTBP3, LTBP4, LUM,
MATN1, MATN2, MATN4, MDK, MEGF9, MFAP1, MFAP2, MFAP4, MFAP5, MFGE8, MGP, MMP11, MMP14, MMP15, MMP16, MMP17, MMP19, MMP2, MMP23B, MMP24, MMP25, MMP28, MMP9, MMRN2, MUC2,
MXRA7, MYOC, NAV2, NCAM1, NCAN, NDNF, NDP, NID1, NID2, NPNT, NPPA, NTN1, NTN4, NYX, OGN, OLFML2A, OMD, OPTC, P3H1, P3H2, PCOLCE, PCSK6, PDGFB, PHOSPHO1, PKM,
PLOD3, PLSCR1, PODN, POSTN, PRELP, PRG4, PRTN3, PSAP, PTN, PTPRZ1, PTX3, PXDN, RARRES2, RBP3, RELL2, RELN, RTBDN, RTN4RL1, RTN4RL2, S100A10, S100A4, S100A6, S100A8, S100A9, SBSPON,
SCARA3, SDC2, SDC3, SEMA3B, SEMA7A, SERAC1, SERPINA3, SERPINB1, SERPINB6, SERPINB8, SERPINB9, SERPINE1, SERPINE2, SERPINF1, SERPING1, SERPINH1, SFRP1, SFRP2, SHH, SMC3, SMOC1, SMOC2, SOD3, SPARC, SPARCL1,
SPOCK2, SPON1, SRPX, SRPX2, SSC5D, SULF1, TECTA, TFIP11, TGFB1, TGFB1I1, TGFB2, TGFB3, TGFBI, TGFBR3, TGM2, TGM4, THBS1, THBS2, THBS3, THBS4, THSD4, TIMP2, TIMP3, TIMP4, TINAGL1,
TLR3, TNC, TNFRSF11B, TNN, TNR, TNXA, TNXB, TRIL, UCMA, USH2A, VASN, VCAN, VEGFA, VIT, VTN, VWA1, VWC2, VWF, WNT11, WNT2, WNT2B, WNT3, WNT4, WNT5A, WNT5B,
WNT6, WNT7A, ZP2

Study: PMC8477010
